# GOBP_SPINDLE_ORGANIZATION

Organism: Homo sapiens
Source: MSigDB 2026.2.Hs, GO biological process

spindle organization

Members (201):
AUNIP, RNF4, CHMP3, RAN, HAUS1, LSM14A, PTEN, PLK1, DYNC1H1, RCC1, TUBGCP6, CHMP1B, SAC3D1, GOLGA2, TUBG2, GNAI1, HAUS5, TACC3, HSPA1B, CENPH, MAP4, CHMP4B, MAP9, CLASP1, DCTN6,
INCENP, NUF2, PTPA, AAAS, MAPRE2, DCTN1, KIF11, CLTB, SKA2, DCAF13, SUN2, LZTS2, TUBG1, PLK2, PDE4DIP, CEP63, SKA3, INTS13, PPP2R1B, HDAC3, HNRNPU, RHOA, MAPRE1, MOS, ILK,
CKAP5, SMC1A, GPSM2, CCDC61, CLASP2, HAUS3, NUDC, PARP3, NAT9, CPAP, KIF2A, NUMA1, TACC1, VCP, EML1, CHMP5, TUBGCP2, RMDN1, SPC25, AURKA, CENPE, WRAP73, NTMT1, HAUS6, PIBF1,
CEP57, DRG1, CLTA, RACGAP1, CDKL5, EZR, MZT1, RANGRF, SPAG5, HAUS8, KANSL3, SBDS, KASH5, STAG1, AURKB, EML3, CHMP2A, MAP10, MAP1S, NUP62, EFHC1, TPX2, NDC80, KIF4B, TPPP,
CHEK2, PLK3, DDB1, WASHC5, VPS4B, CEP192, CLTC, STARD9, ANKRD53, KIF3B, KNSTRN, UHRF1, ARHGEF10, KANSL1, KIF23, MAPRE3, HSPA1A, KATNAL2, ABRAXAS2, CHMP1A, ZNF207, CHMP4A, RAE1, DCTN2, STAG2,
DLG1, CSNK1D, NCOR1, RIPOR2, HAUS7, TUBGCP5, CEP57L1, TTK, STMN1, BIRC5, BORA, SMC3, KPNB1, AURKC, RAB11A, HAUS4, PRC1, CFAP100, GTF2B, CHMP7, TUBGCP3, CCDC69, BCCIP, WDR62, ABRAXAS1,
CDCA8, PSRC1, TUBB8, PCNT, SPICE1, FAM110A, CCDC66, SENP6, LIMK2, SKA1, CEP72, TACC2, STIL, UVRAG, KIF4A, SASS6, FLNA, FSD1, CHMP4C, CCSAP, TRIM36, TPR, CEP126, RGS14, CHMP6,
ASPM, SPAST, HAUS2, TNKS, CHD3, NEK6, RPS3, PLK5, CHMP2B, KIZ, CHMP4BP1, CCNB1, KIF15, KIFC1, MAPK15, CEP97, DLGAP5, PRICKLE1, NEK7, NEK2, TUBGCP4, MISP, PPP2R1A, INO80, AFG2B,
TBCE

Exact source: GO:0007051
